Ankrd40
Mus musculus, miEAA, miRTarBase mature

microRNAs (7):
- mmu-miR-425-5p
- mmu-miR-5129-5p
- mmu-miR-491-5p
- mmu-miR-9-5p
- mmu-miR-7b-5p
- mmu-miR-3473c
- mmu-miR-299a-3p
